immunodeficiency 54
Saccharomyces cerevisiae S288C, Alliance of Genome Resources disease annotations

A NK cell deficiency characterized by severe intra- and extrauterine growth retardation, microcephaly, decreased numbers of CD56(dim) natural killer cells, adrenal insufficiency, and recurrent viral infections that has material basis in homozygous or compound heterozygous mutation in the MCM4 gene on chromosome 8q11.21.

Identifier: DOID:0111967
Synonyms: familial isolated natural killer cell deficiency; IMD54; natural killer cell and glucocorticoid deficiency with DNA repair defect; NKCD; NKGCD; primary immunodeficiency due to MCM4 deficiency
Parent terms: is a autosomal recessive disease; is a NK cell deficiency; is a DNA Repair-Deficiency Disorders
Evidence codes: IEA electronic annotation

Associated genes (1):
- MCM4 (MCM DNA helicase complex subunit MCM4): implicated via orthology, IEA based on MCM4 (Hsa)
